Organism: Homo sapiens
Source: Harmonizome dataset GeneRIF Biological Term Annotations
Set type: biological term
Association: gene-biological term associations from literature-supported statements describing functions of genes
Measurement: association by literature curation

Genes (14):
- DUSP10 (dual specificity phosphatase 10)
- EPCAM (epithelial cell adhesion molecule)
- HOXA11 (homeobox A11)
- HOXA7 (homeobox A7)
- HOXA9 (homeobox A9)
- KRAS (KRas proto-oncogene, GTPase)
- LYN (LYN proto-oncogene, Src family tyrosine kinase)
- MAPK14 (mitogen-activated protein kinase 14)
- MCL1 (MCL1 apoptosis regulator, BCL2 family member)
- MIR181A1 (microRNA 181a-1)
- MIR181A2 (microRNA 181a-2)
- MIR181B1 (microRNA 181b-1)
- PBX3 (PBX homeobox 3)
- SAMHD1 (SAM and HD domain containing deoxynucleoside triphosphate triphosphohydrolase 1)

Gene list: mir181
